component 23 iModulon
Staphylococcus aureus USA300, iModulonDB, dataset staph_precise

Function: Prophage Expression
Category: Mobile Elements
Overlap with the known regulon: precision 72%, recall 59%
Method: independent component analysis of an RNA expression compendium

Member genes:
- LAC_H_00507: LAC_H_00507
- LAC_H_01575: LAC_H_01575
- LAC_H_02694: LAC_H_02694
- LAC_H_02703: LAC_H_02703
- dicA (USA300HOU_RS04445): transcriptional regulator [Transcription]
- USA300HOU_RS04450: hypothetical protein
- USA300HOU_RS04455: hypothetical protein
- USA300HOU_RS04460: hypothetical protein
- USA300HOU_RS04465: hypothetical protein
- USA300HOU_RS04470: primase [Function unknown]
- USA300HOU_RS04475: hypothetical protein
- USA300HOU_RS04485: phage capsid protein [Function unknown]
- USA300HOU_RS06820: hypothetical protein
- lytA (USA300HOU_RS10570): amidase [Cell wall/membrane/envelope biogenesis]
- USA300HOU_RS10575: holin [Function unknown]
- USA300HOU_RS10590: hypothetical protein
- USA300HOU_RS10595: hypothetical protein
- USA300HOU_RS10605: hypothetical protein [Function unknown]
- USA300HOU_RS10610: phage tail protein [Function unknown]
- USA300HOU_RS10615: phage tail tape measure protein [Cell wall/membrane/envelope biogenesis]
- USA300HOU_RS10625: hypothetical protein
- USA300HOU_RS10630: phage tail protein [Function unknown]
- USA300HOU_RS10635: hypothetical protein
- USA300HOU_RS10640: hypothetical protein
- USA300HOU_RS10645: phage head-tail adapter protein
- USA300HOU_RS10650: phage head-tail adapter protein
- USA300HOU_RS10655: hypothetical protein
- USA300HOU_RS10660: phage capsid protein [Function unknown]
- USA300HOU_RS10665: peptidase [Post-translational modification, protein turnover, and chaperones]
- USA300HOU_RS10670: phage portal protein [Function unknown]
- USA300HOU_RS10675: terminase [Function unknown]
- USA300HOU_RS10680: hypothetical protein
- USA300HOU_RS10685: HNH endonuclease [Defense mechanisms]
- USA300HOU_RS10690: hypothetical protein [Transcription]
- USA300HOU_RS10695: hypothetical protein
- USA300HOU_RS10705: hypothetical protein
- USA300HOU_RS10710: hypothetical protein
- USA300HOU_RS10715: hypothetical protein
- duT (USA300HOU_RS10720): dUTP pyrophosphatase [Nucleotide transport and metabolism]
- USA300HOU_RS10725: hypothetical protein
- USA300HOU_RS10735: hypothetical protein
- USA300HOU_RS10740: hypothetical protein
- USA300HOU_RS10745: hypothetical protein
- rusA (USA300HOU_RS10750): Holliday junction DNA helicase [Replication, recombination and repair]
- USA300HOU_RS10755: hypothetical protein
- USA300HOU_RS10760: replication protein DnaD [Replication, recombination and repair]
- USA300HOU_RS10765: single-stranded DNA-binding protein [Replication, recombination and repair]
- recT (USA300HOU_RS10775): recombinase [Replication, recombination and repair]
- USA300HOU_RS10780: ATPase
- USA300HOU_RS10785: hypothetical protein
- USA300HOU_RS10790: hypothetical protein
- USA300HOU_RS10795: hypothetical protein
- USA300HOU_RS10800: hypothetical protein [Function unknown]
- USA300HOU_RS10810: oxidoreductase [Transcription]
- USA300HOU_RS10820: hypothetical protein
- yabA (USA300HOU_RS10825): transcriptional regulator [Transcription]
- USA300HOU_RS14685: transcriptional regulator [Transcription]
- USA300HOU_RS15455: hypothetical protein
- USA300HOU_RS15460: hypothetical protein
